Galloway-Mowat syndrome 2, X-linked
Homo sapiens, GenCC gene-disease validity submissions

Identifier: MONDO:0033006

Genes (1):
- LAGE3 (L antigen family member 3): limited (x-linked, Ambry Genetics); strong (x-linked, Labcorp Genetics (formerly Invitae)) PMID:22805828 PMID:28805828; limited (x-linked, G2P) PMID:28805828; strong (x-linked, PanelApp Australia) PMID:28805828
